GO0033018 sarcoplasmic reticulum lumen
Homo sapiens, miEAA, miRWalk GO mature

microRNAs (18):
- hsa-miR-1-3p
- hsa-miR-103a-3p
- hsa-miR-122-5p
- hsa-miR-124-3p
- hsa-miR-128-3p
- hsa-miR-132-3p
- hsa-miR-148b-3p
- hsa-miR-149-5p
- hsa-miR-155-5p
- hsa-miR-16-5p
- hsa-miR-18a-3p
- hsa-miR-29b-3p
- hsa-miR-320a-3p
- hsa-miR-335-5p
- hsa-miR-365a-3p
- hsa-miR-375-3p
- hsa-miR-423-3p
- hsa-miR-7-5p
